Factor: A4V1Y6
Species: Drosophila melanogaster
Database: GTRD 18.06
Method: at least one ChIP-seq meta-cluster of the factor in the promoter, -1000 to +100 bp from the transcription start site

Bound genes (3221):
CG10324, E(spl)mbeta-HLH, Rtca, Pect, CG42663, lncRNA:CR43459, lncRNA:CR43611, psidin, Exn, CG10283, CG43783, CG14450, CG4199, Arf6, CG13995, trio, Polr1D, ab, CG8500, loco, CG2065, GstD1, M6, mir-967, Hs3st-B,
HmgZ, CG7381, CG1265, CG14855, CG15695, KrT95D, pkaap, Acsl, hry, Atpalpha, lncRNA:CR43437, Phs, cv, mir-ban, tRNA:Ile-TAT-1-1, snoRNA:Me18S-G1952, CG33268, blow, CG31221, P5CDh1, rn, csw, bowl, Pfdn6, tRNA:Phe-GAA-1-3,
Dek, tub, Doc3, asRNA:CR44512, msps, CG13640, CG31436, lncRNA:CR45634, imd, FBgn0036660, lncRNA:CR44498, Atg5, Amph, CG42486, Nrt, CG32182, lncRNA:CR43492, CG32590, CG4752, ush, lncRNA:CR42549, lncRNA:CR45674, CG14982, CycE, CAHbeta,
mt:tRNA:Pro-TGG, wdb, magu, rols, asRNA:CR43957, asRNA:CR45134, CG17754, for, Hr4, Sox14, lncRNA:CR45624, asRNA:CR45549, alc, atms, lncRNA:CR44161, CG8635, mirr, kud, TfIIA-S, fd96Cb, rib, upd1, CG43732, CG9663, mt:tRNA:Ser-TGA,
cher, Mipp1, phu, WASp, mt:tRNA:Val-TAC, ktub, grh, Drsl6, Idgf4, CG14441, CG1275, snoRNA:Psi18S-525a, CG31674, CG33080, Spn42De, Ugt302K1, CG9932, lncRNA:CR44471, Sox15, fne, Sesn, Got2, CG6847, CG4074, coro,
Pop4, CR33318, CG43347, tara, Sp7, Acbp2, Trap1, Adgf-A, Fs, Adhr, sima, mir-4918, lncRNA:CR46204, snoRNA:gcl-a, CG4374, E2f1, SREBP, rdgC, trbl, CG44341, CG9628, Mekk1, Nepl4, CASK, CG10731,
klu, fng, Hsp26, CG1910, CG9945, dan, snoRNA:Psi28S-3305c, Bx, CG8292, CG43051, so, SMSr, Tsp5D, lncRNA:CR44096, tow, Ance-5, lncRNA:CR44805, CG43740, CREG, Cnx14D, tai, Muted, RanBPM, lncRNA:CR44760, DopEcR,
dpr10, CG2258, CG14257, lncRNA:CR45659, lncRNA:CR45541, Lam, FBgn0285962, CG7841, dpr11, NfI, ouib, CG9062, CG43121, slp2, CG46308, mir-9377, fwd, asRNA:CR43809, meng, CG34300, aralar1, 5-HT1A, AOX3, Ets98B, f,
Mrp4, Naa35, asRNA:CR43629, InR, Tg, CG15465, Dsp1, CG2124, Prx6b, asRNA:CR45865, CCAP, ac, CG30089, CG1888, CG7675, CG12402, beat-IIa, salr, mir-4978, mael, CG15894, CG11658, pyd, otk, CG11317,
btz, bark, Vinc, lncRNA:CR45574, mura, Mrtf, GstE11, Cyp12e1, RecQ5, snRNA:U2:38ABb, prage, CG12828, RSG7, Mes2, CG5381, CG2909, Axn, Nckx30C, ebi, ALiX, Cortactin, CG34348, Hmgs, Cipc, Mi-2,
lncRNA:CR44444, cac, CG12355, CHES-1-like, beat-Ia, ps, vtd, CG33474, asRNA:CR45804, CG6225, c11.1, mt:lrRNA, CG14853, Itgbn, dup, glob1, Cad88C, E(spl)m7-HLH, CG31777, CG1103, CG2059, pum, FBgn0086031, mir-8, fz,
fd59A, CG8173, RyR, Con, CG2211, 5-HT1B, klg, CG11700, eIF4E1, CAP, Cad86C, CG3534, Sox21a, CG15628, lncRNA:CR34335, nrv1, Ptp99A, CG30496, cnn, Agpat4, papi, Akr1B, CG10663, CG8519, CG6420,
ems, Pp1-87B, Dpp10, NijA, foxo, Syn1, mwh, asRNA:CR46255, 2mit, RhoGEF3, Gclm, inaE, smog, corto, CG13288, tws, spen, pug, CG13101, RhoGAP71E, FER, daw, Pkg21D, slgA, CG34033,
alphaTub84B, Jupiter, CG14053, Tdrd3, CG30283, lncRNA:CR45557, fs(1)h, CG33460, CHKov1, CG1299, X11Lbeta, kirre, ChLD3, alpha-Est10, CG6693, Gld, CG7255, Rbp6, Naglu, mir-986, CG4186, RpL7A, CG16700, CG9281, croc,
asRNA:CR44375, caup, phyl, CG34353, asRNA:CR45132, aos, Tep2, CG13978, spz5, Gyc76C, FucTA, CG6231, H15, lncRNA:CR44831, CG3788, lncRNA:CR45265, chk, lbl, SP555, CG16896, Toll-6, CG6310, CG13599, CG7966, SclB,
CG4297, Ubx, CG42700, mir-4968, eater, PIG-K, pdgy, pyr, Rho1, Hers, CG13148, unc-13, br, HUWE1, asRNA:CR45175, gl, CG7655, Atu, CG11695, CG46320, Dyrk2, CG43338, Gga, CG1628, lncRNA:CR43719,
CG2887, nub, dsx-c73A, FBgn0261381, lncRNA:CR43837, shn, eve, mir-996, Act57B, lncRNA:CR45168, CG17075, S6KL, FBgn0004364, BtbVII, Sf3b6, Idgf6, CG3168, Grip, Hph, Rrp40, Psa, Dscam2, pic, TRAM, smg,
Svil, ITP, lncRNA:CR42721, cnc, Wdr62, CG1764, RpL10Ab, CG7149, lncRNA:CR44276, asRNA:CR43243, Drep1, mir-282, mspo, asRNA:CR43889, tRNA:Thr-AGT-1-7, CG10252, CG16956, eIF3b, CG14767, CG32066, FBgn0261353, CG42568, asRNA:bsAS, CG34228, nsr,
Fur1, lncRNA:CR44766, AnxB10, Atet, mrj, CG32767, CG3397, Kal1, Spn42Db, CG10936, CG31676, CG32085, CG15019, beat-Va, lncRNA:iab8, CG13921, ACC, inaF-D, Rack1, Rift, jeb, ZnT41F, scrt, mago, Acox57D-d,
Hexo2, sktl, fry, Rbfox1, lncRNA:CR44522, grk, CG5541, asRNA:CR44372, ago, bip1, alpha-Est3, Fmr1, Myo10A, CG9667, lncRNA:CR44773, DnaJ-H, mt:ori, gce, fbl, CG10934, CR45716, SNF4Agamma, TAF1C-like, Hpr1, Best2,
ssp6, sff, qsm, CG3829, scaf, CG12608, kek5, lncRNA:CR44528, mor, Lsm10, kek2, CG44004, CG10005, Ser, wry, CG34417, spi, sd, Tollo, RpL23A, PGRP-LA, CG10512, asRNA:CR45951, asRNA:CR43257, Spn43Aa,
nero, Tomosyn, CG6044, CG31301, Hipk, Pde11, alph, Smr, CG32512, LRP1, CG13004, ft, CG12895, Pino, CG43845, MEP-1, Best1, alpha-Man-Ia, bbg, wrd, Cyp6a17, eya, Drgx, CG4586, PolD1,
lncRNA:CR43242, Hsdl2, side-V, CG43736, lncRNA:CR44545, lncRNA:CR46336, lncRNA:CR44620, Pak, cv-2, CrebA, Cdc14, CG6656, nwk, snoRNA:Me18S-C1968, bou, LysX, CG10208, C1GalTA, mir-305, mRpS31, Gnptab, Kank, lncRNA:CR44749, eIF4G2, Tm2,
DPCoAC, neur, asRNA:CR45620, CG6126, CG32687, FBgn0086080, CstF64, CG7579, nrm, CG16779, Eglp4, CG13445, fok, CG8765, oc, RnpS1, glec, CG1146, mt:ATPase6, mt:tRNA:Leu-TAA, dbr, Ace, dap, Ptp36E, side-III,
CG17328, Cpr50Cb, CG32473, smp-30, CG33298, Adss, CG17746, snoRNA:Psi18S-525c, Brd, Cyp6a20, IP3K2, Swim, brwl, Strn-Mlck, Trx2, RhoGAP100F, reb, CG14304, CG5989, tRNA:Ser-AGA-3-1, lncRNA:CR45354, nclb, lncRNA:CR45956, wbl, w,
CG14451, Nepl20, kst, scyl, CR6434, shep, CG14185, CG14642, CG18549, Bin1, aop, gcm2, btsz, betaTub56D, CtsB, CG12643, asRNA:CR44321, Cyp9c1, Kcmf1, CG42675, CG15765, htl, Orcokinin, Ank2, CG34126,
CG42748, dmGlut, HDAC4, Ubi-p5E, sha, Ndg, Poxm, ebd1, Gadd45, cuff, CG6329, CG8132, CG14448, tau, Grip91, nyo, Adar, Pka-R2, lncRNA:CR44697, CG13055, mamo, lncRNA:CR45678, CG3860, grass, fd96Ca,
CG42674, LanB1, CG12863, nuf, FBgn0003888, Nepl19, CG31454, lncRNA:CR43493, CG13220, brk, kat-60L1, Ac76E, chrb, lncRNA:CR43856, Gbp1, CG8249, nAChRbeta3, PIG-A, Mlc1, lawc, Gs2, skl, tRNA:Val-TAC-1-1, CG6785, mir-275,
CG42806, CG4267, Gel, SclA, beat-IIIb, superdeath, CadN2, ogre, simj, Eb1, lncRNA:CR45345, CG14669, CG14655, Hsp27, Ptp52F, tRNA:Tyr-GTA-1-9, CG32407, CG8034, CG17321, CG46314, Fuca, lncRNA:CR42719, RhoL, FBgn0033075, CG8586,
CG15082, Mmp1, vri, CR43688, Imp, CG44838, FBgn0036125, side-VII, Fatp3, olf186-M, CG8155, Spn42Dc, CG42694, lncRNA:CR44016, lncRNA:CR44999, Paip1, Axud1, zfh2, CG5116, lncRNA:CR45187, CG34384, CG7737, Tob, lncRNA:CR46090, Bap170,
beta-Man, lncRNA:CR43899, Vha68-2, Rdl, Rok, Tmtc3, asRNA:CR44996, bcn92, sdt, Gp150, snoRNA:Psi28S-2566, Syx4, Hayan, fbp, Mrp5, CG6106, Mob2, Det, frm, tRNA:Tyr-GTA-1-7, stops, CG32264, pdm3, CG42327, Btk,
CG12581, FBgn0025683, nahoda, CG18507, Hmx, omd, lncRNA:CR43148, ReepA, ND-B15, CG5707, Cyp6a14, CG13893, mir-14, Pdp1, lncRNA:CR45284, FBgn0033359, Lrp4, Lasp, p53, Sar1, FBgn0259822, NELF-B, CG31145, PGAP1, ringer,
CG14830, l(2)k01209, CG12672, CG3337, CG31635, CG10431, nec, SLC5A11, lncRNA:CR42736, EMC5, Vajk3, ph-p, mei-S332, MYPT-75D, Hsp83, lncRNA:CR45939, CG7985, CG31729, wor, CG1074, asRNA:CR44114, Rab26, mRpL33, CG31688, firl,
knon, CG6330, lncRNA:CR45915, egr, GluRIA, CG8004, yellow-b, Kdm5, pnr, LanA, CG34386, GstE8, Mrm2, Membrin, CG2003, Gnpnat, Ak1, Cdc42, norpA, chinmo, CG5783, cmpy, Tig, Ktl, Hr3,
tup, galectin, CG8036, Ppcdc, asRNA:CR45714, lncRNA:CR45312, Pkc53E, CG14223, Ptx1, CG46306, lncRNA:CR46015, FASN1, SK, CG1572, FBgn0019643, M7BP, CG4362, vvl, fru, CG9743, VhaAC45, mbc, pod1, cav, apt,
Z600, tex, CG14050, CG45092, CG32795, CG43980, Hnf4, Ptpmeg2, tRNA:Leu-CAA-1-1, mt:ND4L, arm, Ets96B, Hk, Elk, brat, asRNA:CR45142, Cad96Ca, bbx, ed, Nnf1a, lncRNA:CR45639, dpr12, CG5611, jvl, nmo,
CG30065, Vha16-1, cwo, CG10864, TTLL12, Fkbp14, btd, mRpS26, Spn28Dc, CG30196, lncRNA:CR42651, CG43658, CG44257, Fic, orion, Dic61B, CalpB, Gk2, PolE1, CG10055, Glut1, SKIP, Eip93F, Octalpha2R, srp,
ImpL2, Gs1, bun, lncRNA:CR44728, CG13743, Atg18a, 14-3-3zeta, Prps, Hel25E, RNF220, jtb, CG6770, sn, lncRNA:CR45758, CG13954, GstE12, zormin, jbug, CG7215, Pdcd4, CecC, CG2841, rudhira, heph, CG12115,
lncRNA:CR33987, CG8046, CG34398, CG14439, CG14042, CG8192, emc, Septin4, Gale, lncRNA:CR44715, CG12964, CG4988, DZIP1, caps, Xe7, lncRNA:CR43900, Hex-A, subdued, hts, Prx6c, CG6184, pros, mei-P26, CG14244, asRNA:CR44293,
Pdk, CG9095, CG14024, asRNA:CR45026, alpha-Est8, CG5835, lncRNA:CR44621, Svip, Phyhd1, Strica, PGRP-LC, Syn2, en, lncRNA:CR44733, asRNA:CR43481, Glyat, slbo, Drep2, asRNA:CR43833, shot, amd, FBgn0266446, yellow-f, Efr, Arc2,
PGRP-LF, Cyp4p2, sws, Drat, Mtp, Lmx1a, eEF1alpha1, Hr51, CG30419, Ugt302C1, sals, LBR, FBgn0026370, tll, sqd, Mec2, CG31705, Cyp12c1, lncRNA:CR45820, CG42516, AGBE, CG13631, CG8738, hbt, Alg13,
beat-Vb, CG9921, be, Piezo, AP-2alpha, Arc1, CG8353, Tmem214, bab2, CG6357, CG1607, betaTub97EF, CG9717, CG6333, Mhcl, Gbp2, CG43102, CG4213, CG3919, mthl5, nocte, Camp, Ntl, lncRNA:CR43960, CG2256,
GILT3, tipE, DIP-gamma, Karl, sgg, lncRNA:CR44317, CG5805, asRNA:CR45367, CG6739, CG1677, lncRNA:CR44218, Tsf3, mnd, lncRNA:CR45564, CG15269, CG43954, CG13875, MESR4, MsrA, Pgk, tacc, Argk1, sob, nrv2, comm,
Cyp9b2, Osi17, Su(Tpl), Taz, dl, Rox8, nAChRalpha1, CG7016, Uba2, thw, kra, GEFmeso, lncRNA:CR45911, CG3842, Moe, lncRNA:CR45811, fzr, CG17928, CG14567, CG16972, mmy, Cyp313a2, CG13168, CG12241, Cyp6a23,
lncRNA:CR44524, Sfp26Ad, CG8925, Spn42Da, tutl, Moca-cyp, CG9992, FBgn0027885, Cdc50, Cyp6d4, CadN, CG17549, CG11170, Samuel, LManI, melt, vari, CG3862, CG32206, CG12105, soti, Dhpr, snoRNA:Psi18S-301, dib, asRNA:CR45623,
Spn43Ad, Sxl, Notum, CG13707, fred, snoRNA:Psi18S-176, mir-4985, CG46244, CG46319, FBgn0029082, ERR, Tom70, lncRNA:CR44938, tRNA:Ile-AAT-2-1Psi, TwdlT, Paics, Rbp9, Elba2, lncRNA:CR45962, UbcE2H, asRNA:CR45873, CG6293, CkIalpha, CG31211, cbt,
Idgf2, PIG-C, svr, unc-5, Nop17l, Rtel1, dpn, lncRNA:CR45005, igl, CG43707, Nt5c, sif, Esp, knk, CG33914, yip2, PPP4R2r, Agps, Nup35, aus, Mtl, lqf, GstD9, lama, Dr,
Esyt2, robo1, mt:Cyt-b, tRNA:Asp-GTC-1-4, shf, CG5001, CG6424, shu, CG4630, beat-IIb, Fem-1, lncRNA:CR43641, rdog, Indy, spri, snRNA:U5:38ABa, ttv, CG14629, Klp64D, Lpin, Rbbp5, CG42741, Rtnl1, robo2, lncRNA:CR45650,
Amun, Mnr, CG31370, Pep, Vap33, kug, snoRNA:Me28S-C3227a, CG8001, aPKC, l(3)L1231, ckn, puc, CG15365, Agpat3, CG31381, CG31141, lncRNA:CR44845, CG9003, CG10962, larp, HDAC6, mthl9, Corin, CG7460, RhoGAP54D,
dnt, Nha2, psq, RpL34b, lncRNA:CR43857, CG30269, CG32161, kni, kon, nkd, Vps50, Usp39, Zip89B, Pdk1, DIP-theta, CG5853, Alh, beat-IV, l(1)G0196, CG12560, lncRNA:CR45906, NaCP60E, Mkp3, CG17059, lncRNA:CR32027,
CG42524, Rcd-1, gogo, lncRNA:CR45669, CG44094, l(3)psg2, Adk3, mir-124, asRNA:CR43465, Traf4, Rab14, DnaJ-60, lncRNA:CR45755, NTPase, PGRP-LD, raw, Serinc, Nup188, Cad87A, CG9503, RpL13A, CG12811, Sec16, Arglu1, chif,
His-Psi:CR33805, CG16854, lncRNA:CR44727, asRNA:CR43875, ND-42, CG15673, Teh1, babos, CAH7, CG17896, CG3880, ftz-f1, CG6928, CG15743, lncRNA:CR44868, Spp, LanB2, CtsL1, AnxB9, Vrp1, beat-IIIa, lncRNA:CR45311, stg, Nplp1, dpy,
asRNA:CR45396, CG17646, Fmo-2, sli, FBgn0025687, IntS2, hb, mt:tRNA:Gly-TCC, lncRNA:CR45566, kek1, plum, CG14591, CG33144, CG5966, jumu, CG10073, CG7565, CG3719, Tsp74F, Dyro, Osi24, meep, FeCH, CG31809, CG31626,
CG5087, dsf, NetB, CG11400, rg, Hs3st-A, numb, mtg, Ip6k, mt:tRNA:N, lncRNA:CR43626, sog, grn, dpr4, wol, Rgl, lncRNA:CR45949, CG10543, lncRNA:CR32582, MED7, CG6287, Trp1, tRNA:Arg-ACG-1-3, gem, asRNA:CR44866,
CG12769, Sema5c, lncRNA:CR45681, cv-d, GlyRS, RpL3, CG1998, CG2278, mir-4962, lncRNA:CR45109, Ih, Acsf2, cact, lncRNA:CR44299, CG12910, CG3961, unc-13-4A, FBgn0050497, asRNA:CR46044, Liprin-gamma, CG12814, Eip74EF, CG12730, eRF1, SkpA,
Lamp1, Pu, Rm62, mt:tRNA:Ser-GCT, wapl, Pde9, Rala, CG30357, CG31710, Egfr, CG42724, Nmdar1, HisT, CG8841, RpLP2, ct, Mettl3, fend, CG13676, slmb, snoRNA:Me18S-C1096, trh, asRNA:CR43426, CG11000, insb,
PGRP-LE, Trxr1, CG31259, Ide, Phae1, stac, Pus1, drk, lncRNA:CR43651, mir-2496, CG15601, CG4239, gish, CG9338, cpa, CG4286, TBPH, CG17036, msi, MED6, lncRNA:CR44550, snk, CG15784, CG32944, CG13907,
Ntan1, Fcp1, obst-B, asRNA:CR44841, Lerp, CG34367, CtsK1, tou, Gfrl, jing, lush, ras, Adgf-A2, lncRNA:CR44199, Set8, Scgalpha, Glyp, CG1824, sni, lncRNA:CR46009, CG7322, CG7878, P5CS, wech, CG34283,
bi, Cow, CG34331, slo, lncRNA:CR44649, SLO2, RpS15Ab, CG45085, SmD3, Tom, CG16798, Orai, spz3, Aprt, Ugt35A1, Tsp29Fb, CG12224, CG15209, chas, alt, Naam, FBgn0260388, CG7330, Cpr, CG8814,
FoxK, snoRNA:Me18S-G1358a, Ae2, ine, Mgstl, lncRNA:CR44034, GstE3, CG10164, stai, Cys, GstE5, Tsp42Ej, RhoGEF64C, lncRNA:CR42862, Fas3, L2HGDH, Tnpo, Aduk, Mhc, CG43074, cora, snRNA:U4:38AB, ko, Slob, zfh1,
Trpm, CG14965, dsx, Pez, CG34007, Ugt37D1, lncRNA:CR46249, l(3)05822, tRNA:Glu-TTC-1-4, asRNA:CR45891, swi2, slp1, CG17211, stck, lncRNA:CR43423, Ogdh, CG6426, grp, CG4619, yuri, asRNA:CR44018, cu, CG42337, FBgn0265180, dati,
rdgB, Frq1, RapGAP1, dbo, Nt5b, mey, emp, CG14879, CG10433, Dad, CG1927, gsb, NitFhit, RpL18A, tyf, Ctns, CG9171, trn, mars, hlk, lncRNA:CR45533, mfas, CG32333, lncRNA:CR45347, Dgp-1,
sqh, Sema1b, CG9674, lncRNA:CR45637, CG14275, Abca3, FBgn0003328, Shmt, lncRNA:CR43808, CG7484, Alp12, upd2, lncRNA:CR45914, lncRNA:CR44754, hwt, D, gro, CG15879, Nmdar2, glu, Bacc, sea, Pka-R1, lncRNA:CR46085, lola,
Cyt-c-p, modSP, shakB, CG32547, CG42564, CG15771, FBgn0266526, GstD3, Syx6, rdx, Cyt-c1, Mocs1, spoon, CG9360, CG5888, CG34054, mys, HipHop, CG11151, CG16986, sprt, cindr, FBgn0038341, hrg, CG5065,
CG7656, Dgk, sm, Sarm, AMPdeam, CG12947, snsl, Nle, XNP, crc, lncRNA:CR45805, CR18228, Cerk, sick, CG14118, BNIP3, CG9813, CG3746, Col4a1, GluRIB, CG6163, Abd-B, lncRNA:CR44889, GstE1, CR31292,
CG13982, CG15117, asRNA:CR45874, PsGEF, rhea, CG4393, Ac78C, CG32189, CG44286, Pvf1, asRNA:CR43971, nej, sgl, kmr, CG4467, pita, Cyp6a13, raskol, kis, lncRNA:CR46102, CG11382, Npc2a, lncRNA:CR45201, EMC2A, Targ1,
CG10165, CG11034, sc, Arl4, Vps33B, axed, CG8301, Nlg3, Flo2, lncRNA:CR44974, CG7992, lncRNA:Hsromega, asRNA:CR46067, Cyp28a5, Toll-7, CG43366, elav, p, CG10301, Cyp6u1, RN-tre, CG12896, lncRNA:CR45181, Src64B, ctrip,
Fas2, CG12128, asRNA:CR44984, CG5004, lncRNA:CR46003, PKD, CG33120, Tip60, exex, Atf3, CG30403, rau, PEK, Tret1-1, CG10466, GluRIIA, Desat1, Not1, CG32816, Ppn, Tango11, AP-1gamma, Rchy1, CG4133, ATP8B,
CG8323, pio, scrib, orb2, CG9689, TppII, Ranbp21, CG5721, CG30105, Syn, Abcd3, CG42375, CG44006, uif, CR10102, CG13046, CG14434, olf413, rictor, okr, snoRNA:Psi18S-920, PH4alphaEFB, CG5254, lncRNA:CR46322, CG42394,
NANS, Trf4-1, Actbeta, Hmt4-20, al, MFS3, FBgn0050456, Gpo1, SP2353, LamC, Ifrd1, GluProRS, l(2)03659, CG10657, CG8066, CG43110, tRNA:Lys-TTT-1-1, CG1648, CG43693, JMJD6, Mgat2, CG15046, Cyt-b5-r, Ca-alpha1D, KP78b,
CG31760, CG4995, CG31098, Men, CG13001, trol, lncRNA:CR44888, CG15525, Gsc, asRNA:CR44990, CheB38c, Ire1, Rx, CG31140, Msp300, Treh, rost, Jhbp3, lig, Usp32, CG5151, mGluR, Inx3, asRNA:CR45270, lncRNA:CR45514,
CAH1, GLS, rut, Ude, Atg13, NimC1, Dbx, Kdm2, CG31778, CG7920, asRNA:CR45682, Ugt304A1, px, ara, Teh2, CG8468, GstZ2, Cap-H2, Ndae1, His1:CG33804, Dhit, Dlc90F, wde, lilli, His-Psi:CR31614,
Dfd, Rab5, rpr, Elp6, r, rho-6, Gbs-76A, CG11498, mas, CG18249, Cht2, CG11825, PGRP-LB, Nuak, Nemp, CG8180, CG17493, CG42637, CG15861, tRNA:Ile-TAT-1-2, sns, CG6959, dar1, mir-4975, CG15152,
CG10211, ap, Dph4, lncRNA:CR44552, Mbs, lncRNA:CR44032, St3, Vsx2, eIF3m, CG42240, Est-Q, AttA, AnxB11, mask, bru3, Rab3, enc, Gfat2, Tab2, Glys, BORCS5, Ufd1, CG34056, CG31038, asRNA:CR44169,
CG8483, CG2641, ovo, Cftr, Drep3, CG4733, lncRNA:CR44146, pico, CG13685, CalpA, CG15390, CG5953, tal-1A, Mp, CG9705, CG9297, Cyp18a1, Hsp70Bb, PyK, lncRNA:CR43929, GluClalpha, Reck, CRAT, COX7AL2, CG9265,
CG42268, lncRNA:CR45196, Mst85C, CG3277, CG11655, wwk, CG11791, Ten-a, tRNA:Arg-TCG-2-2, Dok, CG42331, REPTOR, Dll, Delta, CG43229, Spn77Ba, CG3511, Ggamma30A, Ptpmeg, CBP, rgn, smal, noc, Flo1, Hsc70-3,
CG12708, Osi6, toc, CG10646, Elp5, orb, lncRNA:CR32660, GstE6, Fer2LCH, CG45428, FBgn0035987, lncRNA:CR45407, FBgn0001981, lncRNA:CR44499, Cypl, Fer3, Droj2, LpR2, Rap1, l(3)neo38, CG12605, Vsx1, Cdc37, CG9920, Taf2,
FBgn0266448, Tmhs, CG10479, exp, lncRNA:CR44589, chic, MP1, Pif1B, ast, CG14186, CG34354, Plp, CG13920, otk2, Tango14, tsh, Prx2, Proc-R, Debcl, Cam, mRpL53, MED26, Ubc6, CG6983, CG15803,
CG17124, Prp16, Rhau, rumi, elB, Gk1, CG6972, Dscam3, Sans, E5, CG12290, CG1092, MESK4, DIP-epsilon, Lk6, MED8, CG8679, Or88a, CG13185, mt:tRNA:Arg-TCG, CheB93b, CG5973, CG14502, CG10462, ced-6,
CG17698, snoRNA:Psi18S-640a, CG13876, JhI-21, Ncc69, CG2991, CIAPIN1, CG10237, vih, CG2889, CR45391, CG42613, Vps39, zld, Cdk4, LpR1, Sodh2, snoRNA:Psi28S-1180, CG7458, lncRNA:CR32111, Ugt302E1, moody, smid, SCCRO3, Rdh1,
CG18766, Myc, mir-287, Adsl, hbn, CG30472, PNPase, lbm, mxt, eyg, Calx, CG32032, lic, ths, CG3638, twz, CG7328, Cyp4d20, lncRNA:CR44103, Src42A, Trl, CG8641, MFS14, lncRNA:CR32773, CR43087,
bnl, CG31810, CG31523, Ugt316A1, dve, asRNA:CR43723, CaBP1, Swip-1, HDAC1, CG31522, CG13654, CG11089, lncRNA:CR14310, Fim, KP78a, EcR, hdly, CG7884, IP3K1, lncRNA:CR45527, Lrt, Hasp, lncRNA:CR44506, CG10098, CG10019,
Lis-1, CG8745, mt:tRNA:Tyr-GTA, Fbxl7, Syp, Sb, lncRNA:CR45352, CG2961, CG8870, per, Irk1, CG14253, pasi2, Sh3beta, CG10660, CG8892, CG12744, CG3552, CG4372, CG43326, CG5986, Usp12-46, Nepl21, JhI-26, lncRNA:CR43928,
salm, Decay, lncRNA:CR43654, Scsalpha2, tmod, dpr6, E(spl)mdelta-HLH, CG7394, Np, CG13895, Duba, asRNA:CR45121, Slh, FBgn0021818, Ugt317A1, ATP8A, CG5376, His4:CG31611, lncRNA:CR45223, CG31287, CG10359, Raf, atl, Slc45-1, CG13868,
p130CAS, Syx1A, CG31326, Mnt, Tsp, dpp, Naprt, ec, CG10559, FBgn0039177, Nf-YB, Erasp, lncRNA:CR44826, CG4822, fus, luna, beat-VII, CG33658, Sr-CI, Irc, lncRNA:CR45021, pk, Teh3, PAN3, Cad96Cb,
CG3038, Akt, chb, asRNA:CR17025, Tl, lncRNA:CR45517, wun2, CG42671, CG10286, CG31559, Nup44A, Sf3a1, out, Sema2b, CG12182, Acbp1, CG43210, RAF2, Drsl5, CG8026, kay, lncRNA:CR45054, Hsp22, AMPKalpha, CG12016,
pyd3, CG3376, Stt3A, CG15432, stumps, Gbeta76C, CG2246, OtopLc, tin, mt:tRNA:His-GTG, Papss, sky, CG11927, CG43448, Lar, Glt, Smyd4-3, SIDL, lncRNA:CR44023, CG31337, CG12768, CG8306, Nadk1a, CG42402, TwdlU,
Ddr, Agpat1, Hsp70Ba, mgl, CG8441, lncRNA:CR44400, RhoGAPp190, Mmp2, hoe1, puf, CG17834, pes, Rpt2, FucT6, Kap3, mol, Coop, lncRNA:CR46075, lncRNA:CR44339, CG42673, Bsg, Prp3, CG31223, Ahcy, kcc,
CG3770, sesB, CG13124, Unc-115a, tna, run, CG17364, CG7430, CG32793, tRNA:Gly-TCC-2-1, CG8929, Thor, capu, CG6621, cic, CG13937, asRNA:CR45466, skd, Nup205, alpha-Est7, CG43850, pdm2, Sox102F, CG5704, lncRNA:CR44828,
5-HT7, FBgn0266451, Myd88, CG7142, fabp, Cyp6v1, CG32369, CG17760, Gycalpha99B, lbe, Cpr72Ec, Mct1, lncRNA:CR44334, FBgn0051713, CG42692, AGO1, asRNA:CR43160, CG7368, aay, CG14535, Orct, CG5068, lncRNA:CR46036, CG33725, Dab,
CG17544, Ptr, FLASH, CG7058, Arl6IP1, grim, Galk, GstE10, ArgRS-m, aru, CG15097, snoRNA:Me18S-A1061, Clk, CG7408, CG32425, Sp212, CG4496, cas, Atx2, CG30273, Gycbeta100B, cpo, Cchl, et, MRP,
Hr38, FBgn0265434, CG31111, fray, Gpdh1, CG42324, CG42750, Nos, lncRNA:CR45267, CG3726, sbb, mrt, Keap1, tkv, erm, asRNA:CR46055, Vta1, Ir48c, tRNA:Lys-CTT-1-1, Srp9, Cyp301a1, Bbd, Sptr, Cyp9b1, gsb-n,
Ppa, Ance, NK7.1, lncRNA:CR44281, lncRNA:CR45595, Oatp74D, Akap200, Pgant8, CG2865, Glut4EF, asRNA:CR43820, CG12531, lncRNA:CR43650, Cln7, vir-1, IntS12, Dys, Vajk2, fat-spondin, tapas, svp, Shab, HPS4, UGP, Spf45,
Skp2, CR43158, CG42353, CG16959, Chc, Kr, CG5554, FBgn0266421, CG9760, clu, Myo28B1, Teh4, CG3097, RhoBTB, dlp, mub, BORCS6, snoRNA:Psi28S-3405d, CG6765, CG4991, eIF4A, Snoo, lncRNA:CR44178, dpr1, GstT3,
ttk, D2hgdh, stet, TfAP-2, mt:CoII, asRNA:CR44962, Ppat-Dpck, CG43405, Oscillin, CG10863, Aps, lncRNA:marge, vn, CG15739, tRNA:Gln-CTG-2-5, Dp1, Tsp42Eg, nolo, lncRNA:CR31044, asRNA:CR45143, amrt, Ugt35C1, hep, CG6282, CG1806,
CG42496, CG9981, pot, CG13117, CG10365, unc-4, lncRNA:CR46004, Elys, fkh, qtc, Blimp-1, snRNA:U5:63BC, FBgn0086040, snoRNA:Psi28S-2442a, CG45218, nAChRalpha2, CG43103, Tsp42Er, Mco1, CG34136, jdp, Cep89, lncRNA:CR44978, mtgo, Rad51D,
lncRNA:CR43644, l(1)G0469, CG8172, FBgn0027341, wkd, rdgA, CG1907, mt:ND5, CG31673, milt, ptc, side-IV, Golgin97, lncRNA:CR42874, kek6, CG11857, lncRNA:CR45355, upd3, CG8620, gcm, Nost, Uev1A, slv, FBgn0263039, Lapsyn,
CenB1A, eys, insc, CG2162, Ptp10D, boca, wun, whd, Orct2, lncRNA:CR30055, mt:tRNA:Glu-TTC, lncRNA:CR45916, CG7071, Sam-S, TP53INP, CG16717, wupA, lncRNA:CR45661, Eip63F-1, Dic1, Mat89Ba, CG30289, CG32647, CG11294, CG10151,
lz, Kdm4B, Mcr, Diap1, lncRNA:CR45552, tal-3A, Vha55, Pex1, CG34347, Ugt303A1, Tep4, drn, tRNA:Thr-TGT-2-4, Lmpt, Set2, mino, lncRNA:CR43836, abd-A, msd1, jigr1, CG13339, Dscam1, sna, mthl3, C3G,
CG5793, CG11883, chn, CG13516, Sap-r, fog, Cad74A, asRNA:Eig63F-2, bol, Timp, Obp56d, Usp10, asRNA:CR44179, Reg-5, red, CG9372, lncRNA:CR43126, ci, bves, FBgn0284250, CG18265, CG8993, bchs, LRR, Strip,
lncRNA:CR45418, CG31176, Ugt49B1, lncRNA:CR44933, pAbp, Ypel, snoRNA:Me28S-C3227b, CG34106, SPoCk, lin-52, MtnA, lncRNA:CR45269, Nna1, vig2, lncRNA:CR43314, Su(z)12, lncRNA:CR44842, foi, Oseg2, Dlip3, Gdap2, Reph, snoRNA:CG43051-a, Leash, CHKov2,
Cyp6t1, l(2)dtl, CG40006, how, rtv, mt:ATPase8, Hsf, path, stv, edl, CG31759, Nek2, danr, robo3, lncRNA:CR44758, lncRNA:CR44503, CG18135, tnc, dnc, AsnS, CG15186, Zasp52, asRNA:CR43898, sol, Hsp70Ab,
Gdh, FBgn0264751, spir, CG30154, mRpL34, lncRNA:CR44133, Lim1, GrlHz, Bcat, nebu, lncRNA:CR44459, CkIIbeta, sano, Stoml2, Mef2, Gbs-70E, Doc2, CG7778, lncRNA:CR45291, Obp99b, CG12071, lncRNA:CR44762, lncRNA:CR42746, kn, SecS,
Prip, Csk, Hil, lncRNA:CR42861, CG6891, Polr2H, CG33523, dpr9, Ca-Ma2d, E(spl)m2-BFM, Pvf2, Epg5, snoRNA:Me28S-U1848, CG10764, tyn, Gapdh2, CG11537, Mal-A5, CG7102, PRL-1, IntS6, Hmr, RNaseX25, dpr13, Gli,
CG10184, Rpn8, Usp47, scf, IntS14, lncRNA:CR44056, CG34164, Cyp12a4, CG34310, CG3699, Tis11, Sgsh, Stacl, Ald1, wtrw, asRNA:CR45108, CG44008, CanB, CG10486, E23, Cbp53E, lncRNA:CR43878, Inx7, Pax, mam,
RhoGAP18B, Tsp42Eq, Ubqn, pre-lola-G, mir-9374, CG11357, asRNA:CR44340, alpha-Man-IIb, asRNA:CR45135, Sema1a, Tina-1, mei-W68, Snx3, CG46301, miple1, barc, Pnn, mth, CG4928, gol, CG15717, lolal, CG17786, CG32243, mt:tRNA:Ala-TGC,
CG14131, Cyp4e2, Gr94a, Bicra, lncRNA:CR44149, mir-375, Oat, lncRNA:CR45531, CG3386, Synj, CG30344, tfc, Mtmr6, CG10914, lncRNA:CR43753, dally, QC, FBgn0261014, lncRNA:CR45183, mt:CoIII, Dh44-R2, CG42784, OtopLa, CG7378, mRpS6,
GluRIIB, mew, Vps8, CG46315, Chsy, CG16799, Elovl7, Targ2, CG7860, lncRNA:CR45280, fon, CG4970, Act5C, CG7029, CG31075, ohgt, CG30460, disco, alpha-Est2, His3:CG31613, metro, peb, Nup98-96, CG7720, ari-1,
mRpL43, Su(z)2, CG15107, Cp110, lncRNA:CR44312, acj6, a, Ptp61F, CG30099, pxb, sqz, Enoph, MsR1, CG12853, bin, CG9288, comm2, Pc, lncRNA:CR46123, mt:ND3, Scr, mmd, sr, lncRNA:CR46094, CG5597,
mir-279, ash2, Fili, knrl, asRNA:CR44429, lncRNA:Irar, lncRNA:CR45400, Creld, tx, asRNA:CR44386, CG46310, mthl10, pip, CG9784, CG7231, Brca2, lncRNA:CR45559, by, CG1317, lncRNA:CR44713, MED25, CG10949, lncRNA:CR44885, CG6709, siz,
sca, rin, CG2747, Plc21C, zf30C, CG10527, shd, Dop1R1, Rcd2, Tm1, CG18622, blot, ASPP, dysf, CG17625, l(2)34Fd, wb, Sf3b1, Pde1c, CG43116, corn, CG5535, ebd2, CG5080, Fhos,
jar, CG10903, Pde6, lncRNA:CR43287, HmgD, AOX1, Pcyt1, Sod3, CG42685, CG7694, CG2691, fs(1)N, JIL-1, mid, FBgn0265191, CG4301, lncRNA:CR44143, Cyp4e1, CG7370, par-1, eg, CG9084, sax, CG7627, Ten-m,
Neurochondrin, icln, Nedd4, CG3036, ph-d, bmm, CG11275, CG14132, SoxN, CG4766, CG2765, CG5913, Tailor, Tlk, lncRNA:CR44222, GstO3, Rdh, COX7C, Cdc16, LManII, ex, lncRNA:CR45602, lncRNA:CR44763, CG17029, Smg5,
Rim, Aldh, CG33229, CG30116, ome, Octbeta2R, CG10348, lncRNA:CR45530, Galphaf, MFS10, CG15236, dsd, lncRNA:CR43151, CG30015, Eno, lncRNA:CR45500, CG32365, Nlg2, CG31808, Doa, lncRNA:CR45539, CG10089, CG42238, FBgn0259700, CG7326,
CG13085, lncRNA:CR44904, Tango5, lncRNA:CR44714, Ets21C, pnut, mir-4973, PIG-L, Gmap, mir-4980, axo, CG43163, CG13287, hid, CG31612, Shrm, CG10713, Manf, MED15, spag, CG8420, Rel, mir-4955, Xrp1, FBgn0031842,
ds, hth, hemo, CG12213, Nha1, Eip78C, CG4842, mlt, CG1640, Dd, PCB, CG8414, Idh, CLIP-190, CG12766, twin, CG8740, CrebB, pst, garz, CG31230, Sap130, PolI, CG15706, fz2,
CG43795, lncRNA:CR45919, lncRNA:CR44619, Ldh, wit, CG32115, rho, RpL7-like, Eip75B, SCaMC, mfr, Inos, EndoU, 5-HT2A, scramb1, Rac2, CG17816, CG5946, Galphao, CG11961, lncRNA:CR45363, CG7900, lncRNA:CR45668, lncRNA:CR45638, Corp,
Trf2, CG3107, snoRNA:185, CG5180, Hr39, CG30159, lncRNA:CR43859, Dif, Pfrx, disco-r, CG14696, tio, lncRNA:CR44655, sty, C15, FBgn0259680, CG14933, CG32813, snoRNA:Me28S-A1322, ltl, vnd, CG6398, bs, CG14757, MnM,
CG7582, CG7220, dia, CG33155, CG43867, Tet, Papst2, CG14995, Mapmodulin, lncRNA:CR46258, fj, dac, CG5828, Btnd, if, Mur2B, CG8112, wgn, CG32137, Picot, mir-9370, GNBP3, CG32170, mtd, CG14478,
CG42822, CG46321, CG6118, CG17778, Aplip1, CG33647, snu, drm, app, ND-MWFE, CG15611, Mid1, Pur-alpha, Pgant5, CG30183, lncRNA:CR44717, Pal1, CG2082, CG13309, bru2, Ilp8, dlg1, CG42342, Tpr2, Tsp42El,
GILT1, scaf6, CG4629, lncRNA:CR43945, NFAT, E(spl)m3-HLH, jp, Rlb1, CG13252, wake, Patronin, lncRNA:CR44206, Eip63E, asRNA:CR45520, CG42488, CG31743, sas, nab, Inx2, CG46309, Pde8, sti, cib, CG12496, jim,
fand, lncRNA:CR43280, CG17104, CG1544, CG9547, Rgk1, CG14207, Pif1A, puml, CG14856, lncRNA:CR32218, CG9114, dtn, CG31121, klar, CG14636, Psc, CG11367, CG9416, Nepl9, CG2930, CG33111, asRNA:CR45518, step, asRNA:CR44892,
CG43341, mir-2493, beat-Ic, tRNA:Thr-CGT-1-3, CG42507, dnr1, mbl, MESR3, CG30046, ZnT77C, CR43687, Vha100-2, lncRNA:CR45609, grnd, wdp, tal-AA, Pkn, Orp8, lncRNA:CR45793, CG12112, CG11247, Skel, CG31886, Jheh2, pnt,
tal-2A, Prosap, Spn27A, CG13204, Oda, NaPi-T, CG10311, CG32720, Sin3A, lncRNA:CR45997, CG33170, cpx, CG9331, Parg, tRNA:Tyr-GTA-1-8, p47, CenG1A, lncRNA:CR43256, insv, Prx5, su(r), lncRNA:CR45568, Fer1HCH, ena, sncRNA:641,
lncRNA:CR45018, CG9815, Nep2, mab-21, CG8547, spz, CG3609, CG6040, CG5191, Setd3, CG10737, lncRNA:CR45480, Mondo, Dysb, nudC, lncRNA:CR45938, lncRNA:CR44912, peg, Lsd-2, TkR99D, Ptp4E, ImpE3, NetA, Reg-2, Use1,
GstS1, CG14787, Mctp, lap, sls, Ak3, CG8303, wnd, CG15431, sut1, CG2225, BCL7-like, lncRNA:CR45582, Gtpx, Kah, geko, CG10859, pigs, Naa80, NAT1, cv-c, GstE7, CG13506, CG34370, dome,
Sox21b, frj, fax, Girdin, CG42450, CG2201, RpS19a, CG14109, CG4115, snoRNA:Psi18S-525b, CG32645, bin3, Faa, Mvl, Zcchc7, lncRNA:CR44679, CG8788, Sema2a, CG15211, CG9399, lin-28, AcCoAS, MsR2, boi, Nlg4,
KCNQ, CG43333, Syt7, yin, snoRNA:Dek-a, osp, ham, tj, mld, Pbp49, Tusp, Wsck, Fit1, CG5455, CG8419, CG6006, Gnmt, asRNA:CR45281, NT5E-2, Cyp12a5, stwl, sqa, Usp5, Pop2, CG18547,
CG12057, CG7530, CG33947, CG13917, CG32313, Sfxn1-3, CG42709, CG42258, east, inv, DnaJ-1, lncRNA:CR32658, GlcAT-S, Gug, Df31, lncRNA:CR43907, Sclp, CG1273, Cyp6a9, miple2, tei
